Gene list: MP_ABNORMAL_SUSCEPTIBILITY_TO_INDUCED_COLITIS
Species: Mus musculus
Database: MSigDB 2026.2.Mm, Mammalian Phenotype Ontology
Description: difference in the severity or induction threshold of colitis upon treatment of an organism with intestinal inflammation agents such as dextran sodium sulfate (DSS)
Exact source: MP:0013296

Members (168):
Nod2 Il17f Gcnt3 Tigar Cd209b Nfe2l2 Retnlb Ptgs2 Entpd8 Rigi Akr1b8 Sigirr Ccr2 Ffar2 Trpv5 Tktl1 Smcr8 Muc4 Mir139 St6galnac1 Ereg Tlr2 Ptprk Yipf6 Zranb1
Nfkb1 Nos2 Adam17 Tnip1 Ccr5 Rnase4 Il22 Rag1 Myd88 Muc13 Ct55 Trp53inp1 Rasa1 Il17b Slc5a2 Yap1 Tpsg1 Il23r Il6st Gpa33 Ccl28 Mir497 Bcl2l14 Pglyrp4 Cuedc2
Mmp9 Mmp7 Oca2 Nfkbid Il33 Mep1a Icam1 Gpr35 Adamts18 Slc9a8 Il10 Dsg2 Tlr9 Il36g Rnf186 Tnfrsf14 Camk2g Rasgrp4 Gm16685 Slc15a4 Ptgs1 Zfp148 Nrip1 Clcnka Nr5a2
Fam3d Atg16l1 Tg Trim58 Il23a Arl4d Il1rl2 Rnf20 Slc44a4 Nlrp3 Agr2 B3gnt6 Il17a Misp Fem1a Insr Nlrp12 Tlr5 Pls1 Ighg2c Atp5if1 Spink7 Mbtps1 Pglyrp2 Hoxa11os
Tnfaip8 Prkcd Tcf7l2 Arhgap17 Slc26a4 Trim31 Ace2 Scgn Tnfaip8l1 Dnajc3 Wdr41 Pglyrp1 Dmbt1 Btbd8 Stx2 Cyld Fndc4 Retnla Mst1 Klf5 Ncapd2 Ern2 AW112010 Btk Gpr15lg
Apoa4 Mir511 Tert Inava Il18 Gatm Il17rb Il17re Ebi3 Aqp3 Vsig4 Ccl2 Adamdec1 Muc2 Tff3 Il10ra Ier3 Tnfaip3 Gpr15 Nos3 Slc24a3 Il25 Tmem258 Lrba Vdr
Pycard Myo1d Cdh17 Ticam1 Col3a1 Tvp23b Nek8 Nlrp6 Nfil3 Fhip2b Anxa1 Abcc4 Pglyrp3 Tbx21 Il19 Lypd8 Il6 Bpi
